GO term: regulation of DNA damage response, signal transduction by p53 class mediator
Species: Homo sapiens
Database: Gene Ontology annotations
Description: Any process that modulates the frequency, rate or extent of the cascade of processes induced by the cell cycle regulator phosphoprotein p53, or an equivalent protein, in response to the detection of DNA damage.
Identifier: GO:0043516
Synonyms: regulation of p53 induced by DNA damage response
Parent terms: is a regulation of cellular response to stress; is a regulation of signal transduction by p53 class mediator
Regulates: regulates DNA damage response, signal transduction by p53 class mediator
Child terms with annotated genes: positive regulation of DNA damage response, signal transduction by p53 class mediator (17); negative regulation of DNA damage response, signal transduction by p53 class mediator (15)
Aspect: biological process
Evidence codes: IMP mutant phenotype

Genes annotated directly (4):
- COPS3 (COP9 signalosome subunit 3): involved in, IMP PMID:15861129
- KMT5A (lysine methyltransferase 5A): involved in, IMP PMID:17707234
- SMYD2 (SET and MYND domain containing 2): involved in, IMP PMID:17108971
- SOX4 (SRY-box transcription factor 4): involved in, IMP PMID:19234109

Further genes annotated to more specific terms (32):
ANKRD1, ATM, ATR, CD44, CD74, CDKN2A, DDX5, DYRK1A, DYRK3, EEF1E1, HIC1, ING4, KDM1A, MARCHF7, MDM2, MIF, MSX1, PLA2R1, PMAIP1, PSMD10, PTTG1IP, PYHIN1, RPL26, SIRT1, SNAI1,
SNAI2, SPRED1, SPRED2, TWIST1, YJU2, ZNF385A, ZNHIT1
